Set: Abnormal Stomach Glandular Epithelium Morphology MP:0000473
Species: Mus musculus
Database: Enrichr library MGI Mammalian Phenotype Level 4 2024
Set type: genes associated with a phenotype
Resource: http://www.informatics.jax.org/

Genes (17):
Agr2, Bhlha15, Foxl1, Hhip, Hnf1a, Kcne2, Keap1, Ocln, Pgc, Shh, Slc26a9, Slc9a1, Slc9a2, Slc9a4, Smad4, Spdef, Vsig1
